smooth muscle tissue development (GO:0048745)
Homo sapiens, miEAA, GO Annotations indirect mature

microRNAs (69):
hsa-let-7b-5p, hsa-let-7e-5p, hsa-let-7i-5p, hsa-miR-107, hsa-miR-10b-5p, hsa-miR-1207-5p, hsa-miR-1228-5p, hsa-miR-1249-3p, hsa-miR-125b-5p, hsa-miR-1292-3p, hsa-miR-1471, hsa-miR-147a, hsa-miR-1909-3p, hsa-miR-1913, hsa-miR-193a-3p, hsa-miR-193b-3p, hsa-miR-19a-3p, hsa-miR-19b-3p, hsa-miR-20a-3p, hsa-miR-212-3p, hsa-miR-218-5p, hsa-miR-223-5p, hsa-miR-25-5p, hsa-miR-27a-3p, hsa-miR-27b-3p,
hsa-miR-297, hsa-miR-3180, hsa-miR-3180-3p, hsa-miR-3196, hsa-miR-324-3p, hsa-miR-324-5p, hsa-miR-326, hsa-miR-329-3p, hsa-miR-331-3p, hsa-miR-335-5p, hsa-miR-338-3p, hsa-miR-342-5p, hsa-miR-362-3p, hsa-miR-370-3p, hsa-miR-374a-5p, hsa-miR-424-5p, hsa-miR-4313, hsa-miR-449b-3p, hsa-miR-4530, hsa-miR-4691-3p, hsa-miR-4763-3p, hsa-miR-4781-3p, hsa-miR-4781-5p, hsa-miR-486-3p, hsa-miR-500b-3p,
hsa-miR-514a-5p, hsa-miR-548az-5p, hsa-miR-548c-3p, hsa-miR-548t-5p, hsa-miR-561-3p, hsa-miR-567, hsa-miR-595, hsa-miR-658, hsa-miR-6721-5p, hsa-miR-6722-3p, hsa-miR-6816-5p, hsa-miR-6818-5p, hsa-miR-6823-5p, hsa-miR-6867-5p, hsa-miR-6882-3p, hsa-miR-6887-3p, hsa-miR-7108-3p, hsa-miR-8485, hsa-miR-9-5p
